Hyper-IgM syndrome type 5
Homo sapiens, Orphanet rare diseases and associated genes

Identifier: ORPHA:101092
Parent terms: is a Hyper-IgM syndrome without susceptibility to opportunistic infections

Associated genes (1):
- UNG (uracil DNA glycosylase): disease-causing germline mutation(s), PMID:12958596 PMID:15967827
